Disease: Neuralgia, Atypical
Species: Homo sapiens
Database: DisGeNET, curated associations
UMLS: C0234247
Class: Disease or Syndrome

Associated genes (16):
- AGER (advanced glycosylation end-product specific receptor): score 0.30; CTD; 1 papers
- CACNA2D1 (calcium voltage-gated channel auxiliary subunit alpha2delta 1): score 0.30; CTD; 4 papers
- CYP17A1 (cytochrome P450 family 17 subfamily A member 1): score 0.30; CTD; 1 papers
- GFRA1 (GDNF family receptor alpha 1): score 0.30; CTD; 1 papers
- GRM5 (glutamate metabotropic receptor 5): score 0.30; CTD; 1 papers
- HMGB1 (high mobility group box 1): score 0.30; CTD; 1 papers
- HTR2C (5-hydroxytryptamine receptor 2C): score 0.30; CTD; 1 papers
- NTRK1 (neurotrophic receptor tyrosine kinase 1): score 0.30; CTD; 1 papers
- OPRM1 (opioid receptor mu 1): score 0.30; CTD; 2 papers
- PRKG1 (protein kinase cGMP-dependent 1): score 0.30; CTD; 1 papers
- SCN9A (sodium voltage-gated channel alpha subunit 9): score 0.30; CTD; 1 papers
- SCN10A (sodium voltage-gated channel alpha subunit 10): score 0.30; CTD; 1 papers
- TAC1 (tachykinin precursor 1): score 0.30; CTD; 1 papers
- TNF (tumor necrosis factor): score 0.30; CTD; 1 papers
- CXCR4 (C-X-C motif chemokine receptor 4): score 0.30; CTD; 1 papers
- GAL (galanin and GMAP prepropeptide): score 0.30; CTD; 1 papers
